Organism: Homo sapiens
Source: Enrichr library Reactome 2022
Set type: genes taking part in a curated pathway
Resource: https://reactome.org/download-data

Genes (13):
GADL1, ADO, TXN2, VSIG2, SQOR, MPST, CSAD, CDO1, GOT2, SUOX, ETHE1, SLC25A10, TSTD1

Gene set: Degradation Of Cysteine And Homocysteine R-HSA-1614558
